Gene list: PMC9418604-mmc8.xlsx-A549-Up-Gene Symbol
Species: Homo sapiens
Database: Enrichr library Rummagene signatures
Study: PMC9418604
Set type: gene sets mined from supplementary tables of open-access papers
Resource: https://rummagene.com/

Labelled up (199):
ROPN1B, SLAMF6, ZNF208, ARHGAP29, ALDH3B1, CANX, TGFBR2, KIF17, VSTM2A, FGF4, RPL37AP8, ARHGAP39, SLC35A3, TEK, ZNF704, ZNF263, CCIN, LLPH, CIP2A, DSG2, FGFR1, ETFBKMT, RMP64, PDAP1, SPRYD7,
ZNF729, GIT2, RRAD, TBL1Y, EPHA1, EDIL3, MT-CO2, SLC25A29, EPHA7, ZBTB40, NUDT4, MT-ATP6, ZFYVE16, MFSD8, P4HB, BSND, MNDA, GOT1L1, BTBD9, PARL, ROPN1, ANXA10, DIP2A, SLC9B1, TF,
MGAT3, EIF4A2, EVI2B, GRSF1, BTBD16, GPM6B, DLX1, UCHL5, TMEM39A, CD48, WNT7A, PITHD1, TMED5, CYLD, TMPRSS15, CPNE9, ZNF207, UGT3A2, KSR1, LARP1, HCLS1, TOX4, CCDC149, PRSS27, STRN3,
CDK6, TBL1X, PCBP3, TGFB2, CADM2, FMO5, SPATA17, ZNF107, B3GAT2, PCED1A, PYHIN1, FAM114A1, ERVFRD-1, TLR7, INTS4, ZNF91, GRIK1, CHST11, MT-ND6, MOV10L1, FCER2, INTS6L, SKAP2, TTC23, CP,
HS3ST6, KLF9, FGD2, TBC1D22B, GATA4, F2RL1, STX16, TMEM106B, MKS1, CSF2RB, MT-ND4, RPL37A, SFRP4, NAV1, SCAI, RTN4RL1, DNAJC3, CEP89, CLDN11, PEX14, RNASE6, RASSF8, UGT3A1, B3GNT7, CFTR,
CNOT4, SLC22A7, RHD, SLC9D1, ALS2, TSPAN18, NCAM1, CENPF, SMDT1, RIBC1, ALOXE3, ACAN, SDHAF4, TNFSF13B, HNF4G, IKBKB, DR1, NOL4L, TOR2A, KDM4B, ATRX, MET, MED31, RHCE, TMED4,
ZNF420, PLEKHB1, PATZ1, BAZ1B, MAP4K2, CD1D, TTYH1, SLC22A8, GFRA3, DCHS2, VPS50, MT-ND2, MAPK8, NF2, B3GNT5, TFPI, MT-CO3, USP42, ZNF99, PLXNB1, MEF2A, PBXIP1, MT-CO1, NCOA2, DRAXIN,
PRPF38B, CBX2, GNAL, EIF1, KCNQ4, SYT13, TSPAN11, EPHB6, ZBTB6, SPP1, PTPRO, PRKAG3, PIP5K1A, KLHL5, U2AF2, PPM1F, B4GALT1, MTHFD1, SLC49A3, IL7R, HAS2, STX3, SUV39H2, FBXO9
